# Racemases and epimerases acting on carbohydrates and derivatives (RAEC)

Organism: Drosophila melanogaster
Source: FlyBase gene groups

Members (7):
CG10467, CG32444, CG9008, Gale, Gmer, Hsepi, Rpe

Identifier: FBgg0000815
Parent terms: subgroup of Racemases and epimerases (RAE)
